positive regulation of protein depolymerization
Homo sapiens, Gene Ontology annotations

Any process that activates or increases the frequency, rate or extent of protein depolymerization.

Identifier: GO:1901881
Synonyms: activation of protein polymer breakdown; activation of protein polymer catabolic process; activation of protein polymer catabolism; activation of protein polymer degradation; positive regulation of protein polymer breakdown; positive regulation of protein polymer catabolic process
Parent terms: is a positive regulation of protein-containing complex disassembly; is a regulation of protein depolymerization
Regulates: positively regulates protein depolymerization
Child terms with annotated genes: positive regulation of actin filament depolymerization (12); positive regulation of intermediate filament depolymerization (1); positive regulation of microtubule depolymerization (5)
Aspect: biological process
Evidence codes: ISS sequence or structural similarity

Genes annotated directly (1):
- SLN (sarcolipin): involved in, ISS PMID:12032137

Further genes annotated to more specific terms (18):
ACTN2, AURKB, CARMIL1, CARMIL2, CFL1, CFL2, CRACD, F2RL1, KATNB1, NES, PDXP, PLEK, SEMA5A, SPAST, STMN2, TRPV4, VIL1, WASHC2C
